GO0061178 regulation of insulin secretion involved in cellular response to glucose stimulus
Homo sapiens, miEAA, miRWalk GO mature

microRNAs (11):
hsa-miR-1-3p hsa-miR-181a-5p hsa-miR-205-5p hsa-miR-21-5p hsa-miR-31-5p hsa-miR-335-5p hsa-miR-342-3p hsa-miR-34a-5p hsa-mir-877 hsa-miR-92a-3p hsa-miR-96-5p
